# hsa-miR-500b

Organism: Homo sapiens
Source: Harmonizome dataset TargetScan Predicted Nonconserved microRNA Targets
Set type: microRNA
Association: target gene-microRNA associations predicted using nonconserved miRNA seed sequences
Measurement: association by computational motif search

Genes (352):
TNFSF13B, UXS1, TMEM182, CRIPT, ATF1, HCRTR2, TLL1, PPIC, MANSC4, SPICE1, CLIC4, SUZ12, ZNF709, CDK20, LRRTM4, MERTK, TRIM50, CLGN, IDH1, TBCCD1, SRBD1, ADGRV1, EVI2A, MAP3K8, ABCA13,
CASTOR3P, HBG2, CENPK, HBG1, CMKLR1, GCFC2, ALS2, KIAA0586, ADH5, MAGEB16, BTBD7, RFXAP, CEACAM5, LHFPL1, ZKSCAN2, SIX1, HMCN1, MTCL1, LARP1B, SPATA6, PTHLH, DCLRE1A, PITPNC1, C9orf40, MFSD8,
ACE2, HNMT, PRKACB, USP33, CYP1B1, CGA, RSPO2, PIGL, NMNAT3, EXOSC5, GPN3, RBM12B, HDAC2, PAAF1, CLIC6, BFAR, MRPL35, RAPGEF6, FAM111B, ARHGEF3, TMBIM1, TMEM237, IK, PCSK5, APH1A,
ERICH3, UGT2A1, SRSF10, RPE, MRC1, TGFB2, EIF3A, CDIN1, CEP97, LYN, USP13, C5orf15, RTL6, SYNC, UGT2A2, ST6GAL2, ABCC9, MED20, KLHL8, SLC11A2, TFF3, HCN3, TBXAS1, NDUFB2, SLITRK6,
TXNDC12, GRPEL2, CHIC2, BCAT2, C18orf54, KLHL18, KMT5A, CLMN, ZNF470, NPVF, CD248, SUMO1, KDM8, CFTR, MON1B, PADI1, C7, GLO1, MYO5B, WAS, HSP90AA1, DEFB125, DYNLT3, F5, PPP1R3D,
SNX16, ZFYVE16, UNC5D, GEMIN5, LCP1, VGLL3, LDAH, FBXO36, TMCC3, SLC35G1, GSG1, DELEC1, TANGO6, ARHGEF19, PLCD1, ATP2B4, AK4, MLF1, TAX1BP1, SHROOM2, MLH3, RPTN, TAS2R9, TMEM220, TP53RK,
SLC35G3, ASB4, ADAMTSL3, UBE2Q2, CCNYL1, CEP85L, SATB1, ANK3, HSPA5, ZNF765, ALDH8A1, ENDOD1, MEFV, IL36RN, RPS6KB1, SCN9A, CLRN1, ARFGEF3, BOLL, FLJ44635, CDC20B, PCDH20, GSTT2B, COLGALT1, PTPRD,
DEUP1, RAB27A, ECHDC2, ZXDB, SMIM20, GSTT2, ABHD5, EPM2A, PRKG2, GNA12, MASP2, LOC100505549, F8, G6PC2, LPL, VPS37A, FCER1A, THSD7B, GATC, GPR88, PSMA2, PRR9, CTCF, NIP7, TRAPPC11,
LRRC66, TUBB1, GUF1, PDE7B, ZNF415, KCNJ2, CASP8AP2, DBR1, ARHGEF38, AKNAD1, ISL1, CAPZA1, MYCBP, JAK2, USP51, ST6GAL1, TRAK1, AQP4, ARHGAP42, KLHL1, OGN, HYDIN, ACVR2A, PIAS2, B4GALT1,
GEN1, TRIM6, PRR23B, PPM1B, LOC100506422, LINC03122, CLXN, TMEM37, PDCD2, NPHP3, KLHL20, ACACA, RABGAP1L, REV3L, VCF1, THAP12, TBC1D9B, LIN7C, RNF145, FPR2, CASC3, FRG2, ZFYVE26, PAF1, RASGRF2,
ZNF385B, ALDH4A1, PABPC4, ABCC4, MRPL49, CCDC71L, PDCD7, SERPINB8, NCOR1, SATB2, WSB2, ZNF527, HPS1, FAM86B1, KCNMB4, USP3, USP38, DAZL, ABCG5, CTDSP2, FAM86C1P, CAST, TMEM245, TTC14, AGBL4,
ITGA5, ANGPTL7, EEF2KMT, RMDN1, CX3CL1, PDCD6IP, KRTAP3-3, NCOA3, PROM1, CNTN4, BCO2, LCE3C, USP6, KRT82, TXNL4A, TRIM68, TRIM65, GPR156, IHO1, GAS2, PNRC2, PARP14, DAZ3, ZNF780B, DAZ2,
DAZ1, DAZ4, FAT3, UHMK1, EMB, SERPINA5, NEFH, MYPN, DACH1, KCTD15, ZNF701, ZNF707, ATAT1, M1AP, LANCL3, MMAA, ZNF564, NMT2, LRBA, SPATA31D4, ZNF483, FAM117B, CNTN2, NRG3, RBM39,
ZNF35, DDX42, ZNF254, KCNT2, GCM2, MCL1, WDHD1, L3MBTL2, NXT1, TFDP3, ADRA2B, ENDOV, VTI1B, PPP1R14C, AJUBA, NKX3-1, SLC38A4, STYX, RECQL, KBTBD3, DAZAP2, ASB5, TMEM125, SETD5, ANO6,
SARM1, ADORA2B

Link: http://www.targetscan.org/cgi-bin/targetscan/vert_70/targetscan.cgi?mirg=hsa-miR-500b
